Organism: Macaca mulatta
Source: Gene Ontology annotations
Aspect: biological process
Evidence codes: IEA electronic annotation

Genes annotated directly (1):
- GRK2 (G protein-coupled receptor kinase 2): involved in, IEA

GO term: negative regulation of the force of heart contraction by chemical signal
Any process which decreases the force of heart muscle contraction mediated by chemical signaling, hormonal, autocrine or paracrine.
Identifier: GO:0003108
Parent terms: is a regulation of the force of heart contraction by chemical signal; is a negative regulation of heart contraction
